Set: PMC9385964-Table2.docx-0-ACVR1 ACVR1
Species: Homo sapiens
Database: Enrichr library Rummagene kinases
Study: PMC9385964
Set type: gene sets mined from supplementary tables of open-access papers
Resource: https://rummagene.com/

Genes (13):
- DDR2 (discoidin domain receptor tyrosine kinase 2)
- ATRX (ATRX chromatin remodeler)
- STAG2 (STAG2 cohesin complex component)
- FLT4 (fms related receptor tyrosine kinase 4)
- PDGFRB (platelet derived growth factor receptor beta)
- PTCH1 (patched 1)
- ESR1 (estrogen receptor 1)
- CDK4 (cyclin dependent kinase 4)
- HMCN1 (hemicentin 1)
- VEGFB (vascular endothelial growth factor B)
- KIT (KIT proto-oncogene, receptor tyrosine kinase)
- NF1 (neurofibromin 1)
- MLH1 (mutL homolog 1)
